Phenotype: pexophagy: decreased rate
Species: Saccharomyces cerevisiae S288C
Database: Saccharomyces Genome Database phenotype annotations
Description: A form of autophagy selective for peroxisomes that occurs in response to starvation, damage or as a homeostatic mechanism to regulate the levels of this organelle. Pexophagy can be further subdivided into micropexophagy, the engulfment of a cluster of peroxisomes at the vacuole surface and macropexophagy, the sequestration of individual peroxisomes by a double-membrane vesicle, followed by fusion with the vacuole.

Genes whose perturbation gives this phenotype (1):
- TRS85 (Trs85p): null, classical genetics, peroxisomes induced with oleic acid, followed by nitrogen st PMID:16079147
